Pathway: One carbon metabolism
Species: Rattus norvegicus
Database: Wikipathways, Enrichment Map gene sets
Identifier: WP1292

Genes (18):
Bhmt Mat1a Dnmt3b Mtr Mthfd1l Shmt1 Gart Ahcyl2 Dnmt3a Aldh1l1 Mthfr Ahcy Ftcd Mtrr Dhfr Tcn2 Mthfd2 Folh1
